Phenotype: skeletal muscle hypotrophy
Species: Mus musculus
Database: Mouse Genome Informatics, Mammalian Phenotype annotations of single-gene genotypes
Description: decrease in the bulk size of the skeletal muscle due to cell shrinkage
Identifier: MP:0009462
Parent terms: is a decreased skeletal muscle size

Genes whose perturbation gives this phenotype (1):
- Insr (insulin receptor): Insr<tm1Jja>/Insr<tm1Jja> PMID:8612577
